Organism: Homo sapiens
Source: MSigDB 2026.2.Hs, GO biological process

Members (9):
- FLCN (folliculin)
- FLT3 (fms related receptor tyrosine kinase 3)
- FNIP1 (folliculin interacting protein 1)
- HES1 (hes family bHLH transcription factor 1)
- HES5 (hes family bHLH transcription factor 5)
- LIG4 (DNA ligase 4)
- NOTCH1 (notch receptor 1)
- NUDT21 (nudix hydrolase 21)
- SOX4 (SRY-box transcription factor 4)

Gene set: GOBP_PRO_B_CELL_DIFFERENTIATION
pro-B cell differentiation
Exact source: GO:0002328
